microRNA set: AP-1 adaptor complex binding (GO:0035650)
Species: Homo sapiens
Database: miEAA, GO Annotations indirect mature

microRNAs (143):
- hsa-let-7b-5p
- hsa-miR-1227-3p
- hsa-miR-1228-3p
- hsa-miR-122b-3p
- hsa-miR-1233-5p
- hsa-miR-1236-5p
- hsa-miR-124-3p
- hsa-miR-1265
- hsa-miR-1277-5p
- hsa-miR-1285-5p
- hsa-miR-1287-5p
- hsa-miR-133a-3p
- hsa-miR-141-5p
- hsa-miR-15a-5p
- hsa-miR-15b-5p
- hsa-miR-16-5p
- hsa-miR-181c-3p
- hsa-miR-185-5p
- hsa-miR-190a-3p
- hsa-miR-193a-3p
- hsa-miR-193b-3p
- hsa-miR-195-5p
- hsa-miR-21-3p
- hsa-miR-21-5p
- hsa-miR-2116-3p
- hsa-miR-26b-5p
- hsa-miR-299-3p
- hsa-miR-302a-5p
- hsa-miR-302f
- hsa-miR-3064-3p
- hsa-miR-30a-5p
- hsa-miR-3120-3p
- hsa-miR-3125
- hsa-miR-3135b
- hsa-miR-3187-3p
- hsa-miR-3190-5p
- hsa-miR-339-5p
- hsa-miR-342-3p
- hsa-miR-3605-5p
- hsa-miR-3616-5p
- hsa-miR-3622b-5p
- hsa-miR-369-3p
- hsa-miR-374a-5p
- hsa-miR-374b-5p
- hsa-miR-3914
- hsa-miR-3916
- hsa-miR-3919
- hsa-miR-3926
- hsa-miR-3977
- hsa-miR-424-5p
- hsa-miR-4261
- hsa-miR-4272
- hsa-miR-4275
- hsa-miR-4306
- hsa-miR-4432
- hsa-miR-4433b-5p
- hsa-miR-4435
- hsa-miR-4436a
- hsa-miR-4491
- hsa-miR-4496
- hsa-miR-4529-5p
- hsa-miR-4531
- hsa-miR-4644
- hsa-miR-4646-3p
- hsa-miR-4648
- hsa-miR-4654
- hsa-miR-4657
- hsa-miR-4680-5p
- hsa-miR-4701-5p
- hsa-miR-4742-5p
- hsa-miR-4747-5p
- hsa-miR-4756-3p
- hsa-miR-4764-5p
- hsa-miR-4765
- hsa-miR-4769-5p
- hsa-miR-4778-3p
- hsa-miR-4795-5p
- hsa-miR-497-5p
- hsa-miR-5000-3p
- hsa-miR-5011-5p
- hsa-miR-506-5p
- hsa-miR-5192
- hsa-miR-5196-5p
- hsa-miR-539-5p
- hsa-miR-545-3p
- hsa-miR-548a-5p
- hsa-miR-548ab
- hsa-miR-548ad-5p
- hsa-miR-548ae-5p
- hsa-miR-548ak
- hsa-miR-548am-5p
- hsa-miR-548an
- hsa-miR-548ap-5p
- hsa-miR-548aq-5p
- hsa-miR-548ar-5p
- hsa-miR-548as-5p
- hsa-miR-548au-5p
- hsa-miR-548av-5p
- hsa-miR-548ay-5p
- hsa-miR-548b-5p
- hsa-miR-548bb-5p
- hsa-miR-548c-5p
- hsa-miR-548d-5p
- hsa-miR-548h-5p
- hsa-miR-548i
- hsa-miR-548j-5p
- hsa-miR-548k
- hsa-miR-548l
- hsa-miR-548o-5p
- hsa-miR-548p
- hsa-miR-548s
- hsa-miR-548w
- hsa-miR-548y
- hsa-miR-552-3p
- hsa-miR-5586-3p
- hsa-miR-559
- hsa-miR-5692b
- hsa-miR-5692c
- hsa-miR-573
- hsa-miR-583
- hsa-miR-588
- hsa-miR-6124
- hsa-miR-615-3p
- hsa-miR-6512-5p
- hsa-miR-6516-3p
- hsa-miR-653-3p
- hsa-miR-6778-5p
- hsa-miR-6809-5p
- hsa-miR-6838-5p
- hsa-miR-6847-3p
- hsa-miR-6859-5p
- hsa-miR-6882-3p
- hsa-miR-7-5p
- hsa-miR-759
- hsa-miR-764
- hsa-miR-7847-3p
- hsa-miR-7849-3p
- hsa-miR-8054
- hsa-miR-8083
- hsa-miR-873-5p
- hsa-miR-9-5p
- hsa-miR-92a-3p
- hsa-miR-93-5p
